GO term: protein dephosphorylation
Species: Mus musculus
Database: Gene Ontology annotations
Description: The process of removing one or more phosphoric residues from a protein.
Identifier: GO:0006470
Synonyms: protein amino acid dephosphorylation
Parent terms: is a dephosphorylation; is a protein modification process
Child terms with annotated genes: peptidyl-tyrosine dephosphorylation (23); peptidyl-threonine dephosphorylation (10); peptidyl-serine dephosphorylation (4)
Aspect: biological process
Evidence codes: IDA direct assay; IGI genetic interaction; IMP mutant phenotype; ISO sequence orthology; ISS sequence or structural similarity; TAS traceable author statement

Genes annotated directly (47):
- Bcl2 (B cell leukemia/lymphoma 2): acts upstream of or within, IDA PMID:16717086
- Btrc (beta-transducin repeat containing protein): involved in, IDA PMID:18782782
- Cdc14b (CDC14 cell division cycle 14B): involved in, ISS
- Ctdspl2 (CTD small phosphatase like 2): acts upstream of or within, IMP (has input Smad1) PMID:25100727
- Cttnbp2nl (CTTNBP2 N-terminal like): acts upstream of or within, IDA (has input Gja1) PMID:24218568; ISO
- Dusp19 (dual specificity phosphatase 19): acts upstream of or within, IDA PMID:11959861
- Dusp2 (dual specificity phosphatase 2): acts upstream of or within, IDA PMID:16288922
- Dusp3 (dual specificity phosphatase 3 (vaccinia virus phosphatase VH1-related)): acts upstream of or within, IDA PMID:18035061
- Dusp6 (dual specificity phosphatase 6): acts upstream of or within, IDA PMID:15284227; IMP PMID:18753132
- Eya1 (EYA transcriptional coactivator and phosphatase 1): acts upstream of or within, IDA PMID:14628052
- Eya2 (EYA transcriptional coactivator and phosphatase 2): acts upstream of or within, IDA PMID:14628052
- Eya3 (EYA transcriptional coactivator and phosphatase 3): acts upstream of or within, IDA PMID:14628052
- Fam220a (family with sequence similarity 220, member A): acts upstream of or within, IDA (has input Stat3) PMID:26026268; IGI with Ptpn2 (has input Stat3) PMID:26026268
- Fbxw11 (F-box and WD-40 domain protein 11): involved in, IDA PMID:18782782
- Il3 (interleukin 3): acts upstream of or within, IDA (has input Bad) PMID:12944463
- Nceh1 (neutral cholesterol ester hydrolase 1): acts upstream of or within, IDA (occurs in brain) PMID:15840715
- Ppm1a (protein phosphatase 1A, magnesium dependent, alpha isoform): acts upstream of or within, IDA PMID:14664809; IMP (has input Smad1) PMID:25100727 | involved in, IMP PMID:23088624; ISO
- Ppm1b (protein phosphatase 1B, magnesium dependent, beta isoform): involved in, IMP PMID:23088624; ISO
- Ppm1e (protein phosphatase 1E (PP2C domain containing)): involved in, IMP PMID:23088624
- Ppm1g (protein phosphatase 1G (formerly 2C), magnesium-dependent, gamma isoform): acts upstream of or within, IDA PMID:9271424
- Ppm1j (protein phosphatase 1J): acts upstream of or within, IDA PMID:12633878
- Ppm1m (protein phosphatase 1M): acts upstream of or within, IDA PMID:14654243 | involved in, IDA PMID:14654243
- Ppp1ca (protein phosphatase 1 catalytic subunit alpha): acts upstream of or within, IDA PMID:12115603; IDA PMID:14580336; IDA PMID:14640981; TAS PMID:9882488; 1 more | involved in, IDA PMID:21930935; ISO
- Ppp1cb (protein phosphatase 1 catalytic subunit beta): acts upstream of or within, IDA PMID:14640981 | involved in, IDA PMID:21930935; ISO
- Ppp1cc (protein phosphatase 1 catalytic subunit gamma): acts upstream of or within, IDA PMID:14640981; IDA PMID:17369396; IMP PMID:17369396; ISO | involved in, IDA PMID:21930935; IDA PMID:25605614
- Ppp1r12a (protein phosphatase 1, regulatory subunit 12A): acts upstream of or within, IMP PMID:17369396 | involved in, ISO
- Ppp2ca (protein phosphatase 2 (formerly 2A), catalytic subunit, alpha isoform): acts upstream of or within, TAS PMID:9882488 | involved in, ISS; ISO
- Ppp2r3d (protein phosphatase 2 (formerly 2A), regulatory subunit B'', delta): acts upstream of or within, IDA (has input PR:000049834; has output PR:000049838) PMID:27998980; IDA PMID:9927208
- Ppp3ca (protein phosphatase 3, catalytic subunit, alpha isoform): acts upstream of or within, IMP PMID:19560418; IMP (has input Tfeb) PMID:31637311 | involved in, IDA PMID:26794871; ISO
- Ppp3cb (protein phosphatase 3, catalytic subunit, beta isoform): acts upstream of or within, IMP PMID:12091710 | involved in, IMP (has input UniProtKB:Q2PQA9; occurs in type B pancreatic cell) PMID:11978799; ISO
- Ppp3r1 (protein phosphatase 3, regulatory subunit B, alpha isoform (calcineurin B, type I)): acts upstream of or within, IMP (occurs in embryo) PMID:11439183 | involved in, ISO
- Ppp4r3a (protein phosphatase 4 regulatory subunit 3A): acts upstream of or within, IMP (occurs in hepatocyte) PMID:20876121
- Ppp4r3b (protein phosphatase 4 regulatory subunit 3B): acts upstream of or within, IMP (occurs in hepatocyte) PMID:20876121
- Ppp6c (protein phosphatase 6, catalytic subunit): acts upstream of or within, ISO PMID:16769727 | involved in, ISO
- Ptpn1 (protein tyrosine phosphatase, non-receptor type 1): acts upstream of or within, IMP PMID:15632081 | involved in, ISO
- Ptpn12 (protein tyrosine phosphatase, non-receptor type 12): acts upstream of or within, IDA PMID:7772023 | involved in, ISO
- Ptpn2 (protein tyrosine phosphatase, non-receptor type 2): acts upstream of or within, IMP PMID:15632081; IDA PMID:26026268; IGI with Fam220a PMID:26026268
- Ptpn22 (protein tyrosine phosphatase, non-receptor type 22 (lymphoid)): acts upstream of or within, IMP PMID:14752163 | involved in, IMP PMID:1373816
- Ptpn5 (protein tyrosine phosphatase, non-receptor type 5): acts upstream of or within, IMP PMID:16025111
- Ptpn6 (protein tyrosine phosphatase, non-receptor type 6): acts upstream of or within, IDA PMID:8632004; IDA PMID:9064344; IMP (occurs in T cell) PMID:9064344 | involved in, ISO
- Ptpn7 (protein tyrosine phosphatase, non-receptor type 7): acts upstream of or within, IMP PMID:11564869
- Ptprc (protein tyrosine phosphatase receptor type C): involved in, IDA PMID:9197241
- Ptprk (protein tyrosine phosphatase receptor type K): acts upstream of or within, IDA PMID:8474452 | involved in, ISO
- Ptprr (protein tyrosine phosphatase receptor type R): acts upstream of or within, IDA PMID:7832766
- Ptprt (protein tyrosine phosphatase receptor type T): acts upstream of or within, IDA PMID:16973135 | involved in, ISO
- Sdhaf2 (succinate dehydrogenase complex assembly factor 2): acts upstream of or within, IMP (occurs in epithelial cell of lung; has input Gsk3b) PMID:23983127; ISO
- Stk11 (serine/threonine kinase 11): involved in, ISO; ISS PMID:15731909

Genes annotated directly: involved in, ISO (27):
- Ctdnep1 (CTD nuclear envelope phosphatase 1)
- Ctdsp1 (CTD small phosphatase 1)
- Ctdsp2 (CTD small phosphatase 2)
- Dusp1 (dual specificity phosphatase 1)
- Dusp11 (dual specificity phosphatase 11 (RNA/RNP complex 1-interacting))
- Dusp12 (dual specificity phosphatase 12)
- Dusp26 (dual specificity phosphatase 26)
- Dusp4 (dual specificity phosphatase 4)
- Epm2a (epilepsy, progressive myoclonic epilepsy, type 2 gene alpha)
- Ilkap (integrin-linked kinase-associated serine/threonine phosphatase 2C)
- Mprip (myosin phosphatase Rho interacting protein)
- Mtmr3 (myotubularin related protein 3)
- Phlpp1 (PH domain and leucine rich repeat protein phosphatase 1)
- Phlpp2 (PH domain and leucine rich repeat protein phosphatase 2)
- Ppm1f (protein phosphatase 1F (PP2C domain containing))
- Ppp2cb (protein phosphatase 2 (formerly 2A), catalytic subunit, beta isoform)
- Ppp3cc (protein phosphatase 3, catalytic subunit, gamma isoform)
- Ppp5c (protein phosphatase 5, catalytic subunit)
- Ptpn11 (protein tyrosine phosphatase, non-receptor type 11)
- Ptpn13 (protein tyrosine phosphatase, non-receptor type 13)
- Ptprf (protein tyrosine phosphatase receptor type F)
- Ptprs (protein tyrosine phosphatase receptor type S)
- Ptpru (protein tyrosine phosphatase receptor type U)
- Ptprz1 (protein tyrosine phosphatase receptor type Z, polypeptide 1)
- Ssh1 (slingshot protein phosphatase 1)
- Ssh2 (slingshot protein phosphatase 2)
- Timm50 (translocase of inner mitochondrial membrane 50)

Genes annotated directly: involved in, ISS; ISO (6):
Mtm1, Ctdp1, Dusp29, Pten, Pdxp, Ppp2r2a

Further genes annotated to more specific terms (13):
Acp4, Dusp18, Dusp21, Dusp5, Dusp7, Pdp1, Pdp2, Ppm1d, Ppp2r1a, Ptpn9, Ptprj, Tns2, Ubash3b
